Organism: Homo sapiens
Source: Probes & Drugs

Targets (5):
- CLK2 (CDC like kinase 2): biochemical pActivity 8.7
- CLK3 (CDC like kinase 3): biochemical pActivity 7.66
- DYRK1A (dual specificity tyrosine phosphorylation regulated kinase 1A): biochemical pActivity 8.7
- SFTPA1 (surfactant protein A1): biochemical pActivity 7.29
- WNT1 (Wnt family member 1): biochemical pActivity 8.3

Compound: SM-04690
